# double-stranded DNA exodeoxyribonuclease activity

Organism: Macaca mulatta
Source: Gene Ontology annotations
Aspect: molecular function
Evidence codes: IEA electronic annotation

Catalysis of the sequential cleavage of mononucleotides from a free 5' or 3' terminus of a double-stranded DNA molecule.

Genes annotated directly (1):
- APEX1 (apurinic/apyrimidinic endodeoxyribonuclease 1): enables, IEA

Further genes annotated to more specific terms (5):
- A0A5F7ZTT7
- APEX2 (apurinic/apyrimidinic endodeoxyribonuclease 2)
- EXO1 (exonuclease 1)
- RAD9A (RAD9 checkpoint clamp component A)
- TREX1 (three prime repair exonuclease 1)

Identifier: GO:0008309
Parent terms: is a DNA exonuclease activity, producing 5'-phosphomonoesters
Child terms with annotated genes: double-stranded DNA 3'-5' DNA exonuclease activity (5); double-stranded DNA 5'-3' DNA exonuclease activity (1)
